Organism: Caenorhabditis elegans
Source: WormEnrichr library GO Cellular Component 2018
Set type: genes annotated to a Gene Ontology cellular component

Genes (13):
prp-21 lsm-7 snr-2 prp-39 uaf-1 sftb-1 rnp-7 prp-40 luc-7L snr-7 luc-7L3 Y119D3B.12 repo-1

Gene set: U2-type prespliceosome (GO:0071004)
